regulation of cell-cell adhesion mediated by cadherin (GO:2000047)
Danio rerio, FishEnrichr library GO Biological Process GeneRIF Predicted zscore

Set type: genes predicted for the term from their co-expression with genes already linked to it

Genes (103):
ephb4a mdka cad myo1cb macf1a gli2b tpm4a boc alcama msrb3 mcamb zeb1b lrrc39 actn2b dld naca cdh2 unc45b plxnb2a.1 nppa sox9a gata5 myo18aa ewsr1a col2a1b
col1a1b pard6gb hspg2 akt2 ajuba inppl1a meis1b mmp15b zbtb16a gli2a krt8 fbn3 adgra2 col12a1b col18a1a actc2 rnf207b smyhc1 fn1a itgb1a vgll4b mical2a myh10 col12a1a notch3
yap1 tbx20 rock2a mef2ca slit3 kcnh6a ldb3a igf2bp1 erbb2 dtnba wnt5b ppp2r3a fgfr2 gsk3ba cemip2 tgfb3 ybx1 plod1a sptan1 gli1 creb3l2 epha4a amotl2a col4a5 smyd1b
myo18ab notch1b tnnt2a vdac2 ephb4b lamb1a hoxd4a wwtr1 fras1 dag1 frem1b frem3 hmcn2 hspb7 cavin1b jam3b fzd2 cav1 foxc1a gas6 tp53bp2a dusp6 rab11a col4a6 efemp2a
lama1 cdon smad1
